Relations of Homo sapiens HOMER1 in curated interaction databases, through Pathway Commons

HOMER1 interacts with ABI1 (IntAct/BioGRID) [PMID 32296183]; ABI3 (IntAct/BioGRID/HPRD) [PMID 16189514, 32296183]; ACTB (BioGRID) [PMID 26186194]; ACTBL2 (IntAct/BioGRID) [PMID 28514442, 33961781]; ADIPOQ (BioGRID) [PMID 33961781]; AGAP2 (BioGRID/HPRD) [PMID 14528310]; AIMP1 (IntAct/BioGRID) [PMID 26344197, 32296183]; ATG16L1 (BioGRID) [PMID 33961781]; BAP1 (BioGRID) [PMID 35446349]; BRK1 (BioGRID) [PMID 33961781]; BRME1 (IntAct/BioGRID) [PMID 25416956]; C1orf116 (IntAct/BioGRID/HPRD) [PMID 10688190, 16189514, 19447967, 21516116, 25416956, 32296183]; CD6 (BioGRID) [PMID 33961781]; CDC42EP4 (BioGRID) [PMID 33961781]; CENPQ (IntAct/BioGRID) [PMID 32296183, 33961781]; CEP72 (IntAct/BioGRID) [PMID 28514442, 33961781]; CFTR (IntAct) [PMID 36012204]; CIT (BioGRID) [PMID 31586073]; CNBP (BioGRID) [PMID 24981860]; COLEC12 (IntAct/BioGRID) [PMID 28514442, 33961781]; CSPP1 (IntAct/BioGRID) [PMID 26186194, 28514442]; DBN1 (IntAct/BioGRID) [PMID 26496610, 28514442, 33961781]; DBNL (BioGRID) [PMID 22043307]; DNM3 (HPRD) [PMID 9808459]; EEF1A2 (IntAct/BioGRID) [PMID 26186194, 28514442, 33961781].
HOMER1 interacts with EFNB2 (HPRD) [PMID 15745950]; EMILIN1 (IntAct/BioGRID) [PMID 28514442, 33961781]; FAM9A (IntAct/BioGRID) [PMID 32296183]; FAT1 (IntAct/HPRD) [PMID 16979624]; FBXO28 (IntAct/BioGRID) [PMID 26186194, 28514442, 33961781]; FCHSD2 (IntAct/BioGRID) [PMID 32296183]; FRYL (IntAct/BioGRID) [PMID 28514442, 33961781, 35271311]; GLRA2 (BioGRID) [PMID 9069287]; GLUD1 (BioGRID) [PMID 9069287]; GRAMD1B (BioGRID) [PMID 33961781]; GRAMD2B (IntAct/BioGRID) [PMID 26186194, 28514442, 33961781]; GRIA1 (HPRD) [PMID 9069287]; GRIK1 (HPRD) [PMID 9069287]; GRM1 (BioGRID/HPRD) [PMID 9069287, 11418862]; GRM5 (BioGRID/HPRD) [PMID 9069287, 11418862]; HOMER2 (IntAct/BioGRID) [PMID 26186194, 28514442, 33961781, 35271311]; HOMER3 (IntAct/BioGRID/HPRD) [PMID 9808458, 25416956, 26186194, 28514442, 32296183, 33961781 and 1 more]; HOXB2 (IntAct) [PMID 35016035]; IFT20 (BioGRID) [PMID 33961781]; IFT57 (IntAct/BioGRID) [PMID 26186194, 28514442, 33961781]; INSYN1 (BioGRID) [PMID 33961781]; ITPR1 (HPRD) [PMID 9808459]; KDM4C (IntAct/BioGRID) [PMID 24981860]; KIF2B (IntAct/BioGRID) [PMID 28514442, 33961781]; KIF5B (IntAct/BioGRID) [PMID 28514442].
HOMER1 interacts with KIF5C (BioGRID) [PMID 26186194]; MAPT (IntAct) [PMID 35063084]; MATN2 (BioGRID) [PMID 33961781]; MED4 (IntAct/BioGRID) [PMID 25281560, 33961781]; MIS18A (IntAct/BioGRID) [PMID 28514442, 33961781]; MYPN (BioGRID) [PMID 33961781]; NCKAP1 (BioGRID) [PMID 35271311]; NHLRC2 (BioGRID) [PMID 31594818]; NUP54 (IntAct/BioGRID) [PMID 28514442, 32296183, 33961781]; PALLD (BioGRID) [PMID 33961781]; PALS1 (IntAct) [PMID 28514442]; PATJ (IntAct/BioGRID) [PMID 28514442, 32296183]; PIAS2 (IntAct/BioGRID) [PMID 32296183]; PRKN (IntAct/BioGRID) [PMID 11679592, 30200940, 32814053, 35509820]; PRNP (IntAct/BioGRID) [PMID 29791485]; PRPSAP1 (BioGRID) [PMID 33961781]; RABEP2 (BioGRID) [PMID 33961781]; RAD54L2 (IntAct/BioGRID) [PMID 32296183]; RASAL3 (IntAct/BioGRID) [PMID 32296183]; RNF41 (BioGRID) [PMID 29560723]; RYR1 (BioGRID/HPRD) [PMID 12223488, 12810060]; RYR2 (BioGRID/HPRD) [PMID 12887973]; SGF29 (BioGRID) [PMID 33961781]; SHANK1 (HPRD) [PMID 10433269]; SHANK2 (IntAct/BioGRID) [PMID 32296183].
HOMER1 interacts with SPOPL (BioGRID) [PMID 33961781]; SPTBN4 (IntAct/BioGRID) [PMID 26186194, 28514442, 33961781]; STK26 (BioGRID) [PMID 35271311]; STX12 (HPRD) [PMID 10833436]; STXBP4 (BioGRID) [PMID 33961781]; SYCE2 (IntAct/BioGRID) [PMID 32296183]; SYCE3 (IntAct/BioGRID) [PMID 28514442, 33961781]; TANC1 (HPRD) [PMID 15673434]; TCP10L (IntAct/BioGRID) [PMID 28514442, 33961781]; TNIK (IntAct/BioGRID) [PMID 32707033]; TP53BP2 (IntAct/BioGRID) [PMID 26186194, 28514442, 33961781]; TPM1 (IntAct/BioGRID) [PMID 26186194, 28514442, 33961781]; TPM3 (BioGRID) [PMID 33961781]; TRAF5 (IntAct/BioGRID) [PMID 26186194, 28514442, 32296183, 33961781]; TRPC1 (BioGRID/HPRD) [PMID 14505576]; TRPC2 (BioGRID) [PMID 14505576]; TRPC5 (BioGRID) [PMID 14505576]; TXNIP (BioGRID) [PMID 29378950]; VIRMA (BioGRID) [PMID 29507755]; YAP1 (BioGRID) [PMID 30472188]; YWHAB (BioGRID) [PMID 35271311]; YWHAZ (BioGRID) [PMID 35271311]; ZMYM5 (IntAct/BioGRID) [PMID 32296183]; ZUP1 (BioGRID) [PMID 29576527].